CHiP NANOG-18555785
Mus musculus, Enrichr library ESCAPE

Study: PMID:18555785
Set type: gene sets from embryonic stem cell studies: binding targets, perturbation responses, interactions and screen hits
Resource: http://www.maayanlab.net/ESCAPE/

Genes (542):
0610025P10RIK, 1110020G09RIK, 1810055G02Rik, 2410137M14Rik, 4831426I19RIK, 9430015G10Rik, A430005L14Rik, A4galt, A730055C05RIK, AB112350, Abcd4, Abhd2, Abtb1, Acly, Acot9, Actl6a, Actn4, Adgra2, Adh7, AK122525, Ak2, Akap19, Alg12, Amacr, Ankrd37,
Anxa11, Ap3m2, Apobec2, Apobr, Arhgap12, Arhgap28, Arid4a, Arl3, Armcx1, Asb16, Asf1b, Asns, Atoh1, Atp5f1b, Atp6v1a, Atpaf2, AU040320, Aurka, AV312086, AW549877, B3GNT1, Banp, Basp1, Baz1b, BC010787,
BC017133, BC018242, BC019943, BC025920, BC057627, Bcar3, Bcat1, Bcat2, Birc6, Bmp4, Bod1l, Btg3, Bud13, Bud23, C130023O10Rik, Cacna2d1, Camkmt, Cbln4, Cc2d1a, Ccdc12, Ccdc124, Ccdc174, Ccdc39, Ccdc77, Ccn1,
Ccn2, Ccnd3, Ccne1, Ccp110, Cd200r1, Cd37, Cdc42ep4, Cdca5, Cdh3, Cdk2ap2, Cdk5, Cdk5rap2, Cdpf1, Cenpl, Cep112, Cer1, Cerkl, Chac1, Chaf1a, Chchd2, Chchd3, Chd9, Chek2, Chmp1b, Chpt1,
Chtop, Ciapin1, Cks1b, Cks2, Clk1, Cln3, Clpb, Cnnm2, Cnot10, Cops6, Cops7b, Coq10a, Coq9, Cox6b1, Cpeb4, Cpsf4l, Cradd, Creld2, Cripto, Crocc, Cstf1, Cstf3, Cth, Cxxc1, Cyp2s1,
Dars2, Dbf4, Dctn2, Ddost, Dedd, Defb1, Defb46, Dhrs3, Dhx38, Dnah14, Dnah5, Dnai7, Dnajc30, Dppa2, Dppa3, Dppa4, Dpysl4, Dtl, Dusp10, Dusp23, Dync1i2, Ech1, Edn1, Eif2ak3, Eif4e1b,
Elmo1, Enkd1, Hlf, Epc1, Erh, Etfb, Etv1, Exoc3l, Exoc7, Exosc2, Faim, Fam47e, Farsa, Fbxo15, Fbxo27, Fbxo36, Fbxo38, Fbxo48, Fbxw10, Fbxw11, Fcgr2b, Fgfbp1, Fh1, Fiz1, Fkbp5,
Fubp3, Fzd2, Fzd8, Gadd45g, Gatad2a, Gemin4, Get1, Gid4, Gja1, Gjb3, Gjc1, Gk, Gpd2, Gpr139, Gpr4, Gramd1a, Grk6, Gsta4, Gsx1, Gtf3c6, H2aj, H2ax, H2az1, H2bc22, H3c11,
H3c3, Hacd2, Has3, Hcfc1, Hck, Hmbox1, Hmg20a, Hmgb2, Hnrnpll, Hnrnpr, Hook2, Hoxb1, Hscb, Iapp, Icam1, Id1, Id2, Idua, Il17rd, Il27ra, Il6st, Imp4, Ino80, Rif1, Irx4,
Izumo1, Jam2, Kank2, Kat7, Kbtbd8, Kctd15, Kctd9, Kdm3a, Kdm8, Khdc4, Khsrp, Kif1b, Kifc3, Klhl5, Kmt5c, Krt1, Krt42, Krtdap, L3mbtl2, Lactb2, Lama5, Lemd2, Leprot, Liph, Lmbrd1,
Lmo1, Lpp, Lrrc2, Lrrc41, Lrrn2, Lrrtm3, Ly96, Lysmd3, Magoh, Map1lc3b, Map3k3, Mcf2, Mcm3, Mcts1, Meak7, Med12, Med29, Mettl3, Mgme1, Mib2, Mkks, Mkrn1, Mllt6, Mme, Mob2,
Mobp, Mreg, Mrfap1, Mrm2, Mrpl37, Mrpl4, Mrpl47, Msh5, Msh6, Mta2, Mterf2, Mtfp1, Mthfd1, Mtmr12, Mtrfr, Mtss1, Mvb12a, Mvd, Mxd1, Mybl1, Mybl2, Mycn, Myo5a, N4bp3, Naa50,
Nat10, Nat8f1, Ncdn, Ncoa4, Ndrg3, Ndufb4, Ndufb5, Nid2, Nkx3-2, Noazfp, Ntmt1, Nuak2, Nucks1, Nudcd3, Nup133, Oasl2, Odad3, Oga, Or52m1, Os9, Paf1, Pcdhgc3, Pcdhgc4, Pde4a, Pde6h,
Pdgfc, Pdk1, Pdlim1, Pdp2, Peak1, Phtf2, Pik3r4, Pipox, Pkd2l2, Platr26, Plcb3, Plcxd1, Plpp1, Plscr1, Pnpla6, Rpa2, Porcn, Pou5f1, Pphln1, Ppp1r15b, Ppp1r1a, Prepl, Prkcsh, Prmt8, Prr11,
Prr14, Prrt3, Psmb5, Ptbp1, Ptgfrn, Rab2b, Rab38, Rab8a, Rabgef1, Rac1, Rap2b, Rapgefl1, Rarg, Rbmxl2, Rcan1, Rcn1, Rcc1l, Recql5, Rfx1, Rfx4, Rhpn2, Rlim, Rnaseh2b, Rnf121, Rnf125, Rnf151,
Rpe, Rpl13a, Rpl23a, Rpl27, Rplp0, Rprd2, Rps15, Rps2, Rps21, Rptor, Rrm1, Runx1t1, Ryr2, Sap30bp, Sars1, Sass6, Scd1, Sdhb, Serpina3h, Serpinb1a, Sesn3, Set, Sf3a2, Sfrp1, Sfswap,
Sfxn2, Sh3bp5l, Shcbp1l, Shf, Shisa2, Ska2, Slc12a4, Slc15a1, Slc25a1, Slc25a5, Slc27a2, Slc2a13, Slc39a14, Slc39a2, Slc43a1, Slc4a2, Slc5a1, Slc7a12, Slc9a2, Slmap, Smcr8, Sms, Snrpc, Snrpn, Sntb2,
Snx10, Snx20, Snx5, Sox2, Sphk2, Spink10, Spmap1, Spns1, Spred1, Spry4, Sptlc2, Srms, Srp19, Srsf11, Srsf2, Ssbp4, Stard4, Stat2, Stat3, Steap4, Stil, Stk35, Stk38, Stmn1, Stt3a,
Sulf2, Sumo3, Supt5, Susd6, Syncrip, Szrd1, Taf6l, Taf8, Tatdn2, Tbc1d17, Tbc1d7, Tbc1d9, Tecpr1, Tent2, Tex264, Tex36, Tex56, Tfcp2l1, Tgfbr3, Timp4, Tinf2, Tle3, Tle4, Tmeff1, Tmem131,
Tmem131l, Tmem132d, Tmem60, Tnrc6b, Top2a, Tor1a, Tox4, Tpgs1, Tprkb, Tprn, Traf7, Trap1, Trappc2b, Trim25, Trim45, Tssk6, Ttll3, Tubb4b, Txndc15, Txnl4b, Tyk2, Ube2c, Ube2d2a, Uhrf2, Upp1,
Uqcr10, Uqcrh, Usf1, Vegfc, Vma22, Vps35l, Vstm5, Wbp1l, Wsb2, Xpnpep2, Xrcc6, Xrn2, Ywhag, Zbtb24, Zbtb40, Zfc3h1, Zfp106, Zfp13, Zfp148, Zfp182, Zfp219, Zfp317, Zfp386, Zfp408, Zfp42,
Zfp462, Zfp524, Zfp568, Zfp687, Zfp704, Zfp710, Zfp781a, Zfp819, Zfp865, Zfp869, Zfpl1, Zfr, Znhit3, Sp2, Zscan5b, Zw10
